Organism: Homo sapiens
Source: DisGeNET, all sources
Class: Sign or Symptom

Score 0.3 or more (33):
- ACADVL (acyl-CoA dehydrogenase very long chain)
- ACTB (actin beta)
- ADK (adenosine kinase)
- AHCY (adenosylhomocysteinase)
- ALDOB (aldolase, fructose-bisphosphate B)
- APOA1 (apolipoprotein A1)
- ATF4 (activating transcription factor 4)
- ATP5F1B (ATP synthase F1 subunit beta)
- BDNF (brain derived neurotrophic factor)
- CA9 (carbonic anhydrase 9)
- CPA2 (carboxypeptidase A2)
- CS (citrate synthase)
- CTRB1 (chymotrypsinogen B1)
- SARDH (sarcosine dehydrogenase)
- EGR1 (early growth response 1)
- ESD (esterase D)
- GAPDH (glyceraldehyde-3-phosphate dehydrogenase)
- GNAS (GNAS complex locus)
- MPO (myeloperoxidase)
- NME1 (NME/NM23 nucleoside diphosphate kinase 1)
- NOS1 (nitric oxide synthase 1)
- NOS3 (nitric oxide synthase 3)
- NPPA (natriuretic peptide A)
- PCK2 (phosphoenolpyruvate carboxykinase 2, mitochondrial)
- PDYN (prodynorphin)
- PLAT (plasminogen activator, tissue type)
- POMC (proopiomelanocortin)
- RPS2 (ribosomal protein S2)
- RPS14 (ribosomal protein S14)
- SOD2 (superoxide dismutase 2)
- TFPI (tissue factor pathway inhibitor)
- TKT (transketolase)
- ALDH1L1 (aldehyde dehydrogenase 1 family member L1)

Disease: Anoxemia
UMLS: C0003129
